GO term: 6-phosphofructokinase activity
Species: Danio rerio
Database: Gene Ontology annotations
Description: Catalysis of the reaction: ATP + D-fructose-6-phosphate = ADP + D-fructose 1,6-bisphosphate.
Identifier: GO:0003872
Synonyms: 6-phosphofructokinase reduction
Parent terms: is a phosphofructokinase activity
Aspect: molecular function
Evidence codes: IBA biological aspect of ancestor; IEA electronic annotation

Genes annotated directly (1):
- pfklb (phosphofructokinase, liver b): enables, IEA; IBA

Genes annotated directly: enables, IEA (4):
pfkla, pfkmb, pfkpa, pfkpb
